Set: fibrosis on skin
Species: Homo sapiens
Database: Enrichr library Enrichr Users Contributed Lists 2020
Set type: gene lists contributed by users
Resource: https://maayanlab.cloud/Enrichr

Genes (33):
- PAMR1 (peptidase domain containing associated with muscle regeneration 1)
- JUND (JunD proto-oncogene, AP-1 transcription factor subunit)
- MTMR3 (myotubularin related protein 3)
- PSAP (prosaposin)
- PLXNB2 (plexin B2)
- THY1 (Thy-1 cell surface antigen)
- GTPBP2 (GTP binding protein 2)
- NFE2L1 (NFE2 like bZIP transcription factor 1)
- GDF15 (growth differentiation factor 15)
- CPT1A (carnitine palmitoyltransferase 1A)
- ZCCHC14 (zinc finger CCHC-type containing 14)
- CCRL2 (C-C motif chemokine receptor like 2)
- MAP1A (microtubule associated protein 1A)
- ULK1 (unc-51 like autophagy activating kinase 1)
- GNS (glucosamine (N-acetyl)-6-sulfatase)
- TTC28 (tetratricopeptide repeat domain 28)
- HEXA (hexosaminidase subunit alpha)
- RALGDS (ral guanine nucleotide dissociation stimulator)
- ESYT1 (extended synaptotagmin 1)
- ARID5A (AT-rich interaction domain 5A)
- FKBP15 (FKBP prolyl isomerase family member 15)
- FKBP9 (FKBP prolyl isomerase 9)
- NUMA1 (nuclear mitotic apparatus protein 1)
- SLIT2 (slit guidance ligand 2)
- ZMIZ1 (zinc finger MIZ-type containing 1)
- MMP2 (matrix metallopeptidase 2)
- LDB2 (LIM domain binding 2)
- NELFB (negative elongation factor complex member B)
- ERP29 (endoplasmic reticulum protein 29)
- ATP6AP1 (ATPase H+ transporting accessory protein 1)
- MXI1 (MAX interactor 1, dimerization protein)
- SPTAN1 (spectrin alpha, non-erythrocytic 1)
- STAC (SH3 and cysteine rich domain)
